Orange discolored tonsils
Homo sapiens, Human Phenotype Ontology gene annotations

A phenomenon of orange colored oral tonsils. This feature is characteristic of Tangier disease and illustrated will by Figure 1 of PMID:19470903.

Identifier: HP:0030814
Synonyms: Orange colored tonsils; Orange coloured tonsils; Orange discoloured tonsils; Orange tonsils; Tonsils with orange deposits
Parent terms: is a Abnormality of the tonsils

Genes with this phenotype in their diseases (1):
- ABCA1 (ATP binding cassette subfamily A member 1): Tangier disease (ORPHA:31150, frequent)
